# PMC7668206-peerj-08-10075-s002.xlsx-D18 Vs D0 Down-Id

Organism: Homo sapiens
Source: Enrichr library Rummagene signatures
Set type: gene sets mined from supplementary tables of open-access papers
Resource: https://rummagene.com/

Labelled down (34):
ACOXL, ACTC1, ANKRD1, AP1M2, ARHGEF5, BST2, CAVIN1, CBLC, CER1, CYP2S1, DMKN, EPHA1, ESRP1, ETS1, FHIP1A, FLT1, GRHL2, GSDMD, IDO1, IFITM1, IFITM3, KLHDC7A, KRT18, L1TD1, LAD1,
LCK, LEFTY2, MIXL1, POU5F1, POU5F1B, SOX17, VRTN, ZFP42, ZSCAN10

Study: PMC7668206
